# positive regulation of supramolecular fiber organization

Organism: Macaca mulatta
Source: Gene Ontology annotations
Aspect: biological process
Evidence codes: IEA electronic annotation

Any process that activates or increases the frequency, rate or extent of supramolecular fiber organization.

Genes annotated directly (3):
- FCHSD2 (FCH and double SH3 domains 2): involved in, IEA
- FCHSD1 (FCH and double SH3 domains 1): involved in, IEA
- EVL (Enah/Vasp-like): involved in, IEA

Further genes annotated to more specific terms (117):
- A0A1D5Q2E8
- ABL1 (ABL proto-oncogene 1, non-receptor tyrosine kinase)
- ACTN2 (actinin alpha 2)
- AKAP9 (A-kinase anchoring protein 9)
- ANKRD53 (ankyrin repeat domain 53)
- APOA1 (apolipoprotein A1)
- APP (amyloid beta precursor protein)
- ARF6 (ADP ribosylation factor 6)
- ARHGEF10 (Rho guanine nucleotide exchange factor 10)
- ARHGEF10L (Rho guanine nucleotide exchange factor 10 like)
- ARHGEF15 (Rho guanine nucleotide exchange factor 15)
- ARL2 (ADP ribosylation factor like GTPase 2)
- AURKB (aurora kinase B)
- BAG4 (BAG cochaperone 4)
- BAIAP2 (BAR/IMD domain containing adaptor protein 2)
- BAIAP2L1 (BAR/IMD domain containing adaptor protein 2 like 1)
- BAIAP2L2 (BAR/IMD domain containing adaptor protein 2 like 2)
- BMP10 (bone morphogenetic protein 10)
- BRK1 (BRICK1 subunit of SCAR/WAVE actin nucleating complex)
- C7H15orf62 (chromosome 7 C15orf62 homolog)
- CARMIL1 (capping protein regulator and myosin 1 linker 1)
- CARMIL2 (capping protein regulator and myosin 1 linker 2)
- CCDC88A (coiled-coil domain containing 88A)
- CCL11 (C-C motif chemokine ligand 11)
- CCL21 (C-C motif chemokine ligand 21)
- CCL26 (C-C motif chemokine ligand 26)
- CCN2 (cellular communication network factor 2)
- CDC42 (cell division cycle 42)
- CDC42EP1 (CDC42 effector protein 1)
- CDC42EP3 (CDC42 effector protein 3)
- CDC42EP4 (CDC42 effector protein 4)
- CDK5RAP2 (CDK5 regulatory subunit associated protein 2)
- CERS5 (ceramide synthase 5)
- CFL2 (cofilin 2)
- CKAP5 (cytoskeleton associated protein 5)
- CLIP1 (CAP-Gly domain containing linker protein 1)
- CRACD (capping protein inhibiting regulator of actin dynamics)
- CSF3 (colony stimulating factor 3)
- CTTN (cortactin)
- CX3CL1 (C-X3-C motif chemokine ligand 1)
- CYFIP1 (cytoplasmic FMR1 interacting protein 1)
- DCTN1 (dynactin subunit 1)
- DRG1 (developmentally regulated GTP binding protein 1)
- EDN1 (endothelin 1)
- EPHA1 (EPH receptor A1)
- F2RL1 (F2R like trypsin receptor 1)
- FER (FER tyrosine kinase)
- FERMT2 (FERM domain containing kindlin 2)
- FES (FES proto-oncogene, tyrosine kinase)
- FHOD1 (formin homology 2 domain containing 1)
- FHOD3 (formin homology 2 domain containing 3)
- GIT1 (GIT ArfGAP 1)
- GPR65 (G protein-coupled receptor 65)
- GSN (gelsolin)
- KATNB1 (katanin regulatory subunit B1)
- LIMCH1 (LIM and calponin homology domains 1)
- LIMK1 (LIM domain kinase 1)
- LMOD1 (leiomodin 1)
- LMOD2 (leiomodin 2)
- LOC720054 (heat shock 70 kDa protein 1A)
- MAPRE1 (microtubule associated protein RP/EB family member 1)
- MECP2 (methyl-CpG binding protein 2)
- MTSS1 (MTSS I-BAR domain containing 1)
- MYOC (myocilin)
- NAT9 (N-acetyltransferase 9)
- NAV3 (neuron navigator 3)
- NCK1 (NCK adaptor protein 1)
- NCK2 (NCK adaptor protein 2)
- NCKAP1 (NCK associated protein 1)
- NCKAP1L (NCK associated protein 1 like)
- NDST1 (N-deacetylase and N-sulfotransferase 1)
- NF2 (NF2, moesin-ezrin-radixin like (MERLIN) tumor suppressor)
- NRP1 (neuropilin 1)
- NUMA1 (nuclear mitotic apparatus protein 1)
- PAK1 (p21 (RAC1) activated kinase 1)
- PFN1 (profilin 1)
- PFN2 (profilin 2)
- PFN3 (profilin 3)
- PLEK (pleckstrin)
- PPM1E (protein phosphatase, Mg2+/Mn2+ dependent 1E)
- PPM1F (protein phosphatase, Mg2+/Mn2+ dependent 1F)
- PRKCE (protein kinase C epsilon)
- PROX1 (prospero homeobox 1)
- PSEN1 (presenilin 1)
- PSRC1 (proline and serine rich coiled-coil 1)
- PTK2B (protein tyrosine kinase 2 beta)
- PYCARD (PYD and CARD domain containing)
- RAPGEF3 (Rap guanine nucleotide exchange factor 3)
- RGCC (regulator of cell cycle)
- ROCK2 (Rho associated coiled-coil containing protein kinase 2)
- RPS3 (ribosomal protein S3)
- SCIN (scinderin)
- SERPINF2 (serpin family F member 2)
- SH3PXD2B (SH3 and PX domains 2B)
- SKA1 (spindle and kinetochore associated complex subunit 1)
- SLAIN1 (SLAIN motif family member 1)
- SLAIN2 (SLAIN motif family member 2)
- SNX9 (sorting nexin 9)
- SORBS3 (sorbin and SH3 domain containing 3)
- SPAST (spastin)
- STMN2 (stathmin 2)
- SWAP70 (switching B cell complex subunit SWAP70)
- SYNPO2 (synaptopodin 2)
- SYNPO2L (synaptopodin 2 like)
- TESK1 (testis associated actin remodelling kinase 1)
- TGFB3 (transforming growth factor beta 3)
- TGFBR1 (transforming growth factor beta receptor 1)
- TOGARAM1 (TOG array regulator of axonemal microtubules 1)
- TTN (titin)
- USP8 (ubiquitin specific peptidase 8)
- VASP (vasodilator stimulated phosphoprotein)
- VIL1 (villin 1)
- WASF1 (WASP family member 1)
- WASF2 (WASP family member 2)
- WASF3 (WASP family member 3)
- WHAMM (WASP homolog associated with actin, golgi membranes and microtubules)
- WNT4 (Wnt family member 4)

Identifier: GO:1902905
Parent terms: is a positive regulation of cellular component organization; is a regulation of supramolecular fiber organization
Regulates: positively regulates supramolecular fiber organization
Child terms with annotated genes: positive regulation of actin filament depolymerization (8); positive regulation of actin filament polymerization (33); positive regulation of microtubule polymerization (23); positive regulation of microtubule depolymerization (4); positive regulation of actin filament bundle assembly (47); positive regulation of actin nucleation (10); positive regulation of sarcomere organization (4); positive regulation of amyloid fibril formation (3)
